# adult fruitless vPR1 neuron

Organism: Drosophila melanogaster
Source: Alliance of Genome Resources curated wild-type expression

Adult fruitless neuron with its cell body located at the anterior of the prothoracic neuromere, close to the midline (Yu et al., 2010). It enters the anterior prothoracic neuromere and projects posteriorly forming arborizations in an 'A' shape extending into the mesothoracic neuromere bilaterally (Yu et al., 2010; Lillvis et al., 2024). A branch projects to the brain to form axonal arbors in the lateral protocerebral complex (Yu et al., 2010). There are approximately 16 of these cells per organism and they are cholinergic (Lillvis et al., 2024).

Genes expressed here (1):
- fru (fruitless): (adult stage, in situ reporter) PMID:38295797; (adult stage, in situ reporter) PMID:24440391; 1 more

Identifier: FBbt:00110858
Synonyms: adult fruitless vPr-a neuron; fru-vPR1
Parent terms: is a prothoracic neuron; is a fruitless expressing neuron; is a adult ascending neuron; is a adult cholinergic neuron; is a adult VNC neuron
